Organism: Homo sapiens
Source: Enrichr library Rare Diseases AutoRIF ARCHS4 Predictions
Set type: genes associated with a disease
Resource: https://amp.pharm.mssm.edu/geneshot/

Genes (200):
ZDHHC5, EXT2, ZC3H7B, CFH, AP3D1, GCN1, ECE1, EPAS1, CTNND1, PLXNB2, PRRC2A, FKBP10, NIBAN2, P4HB, FUBP3, DDR2, LAMC1, NUCB1, NFE2L1, ABL1, NID1, PROC, OAF, GANAB, LAMA4,
SH3D19, EHD2, WWC2, TIMP2, MYO1C, CALU, JCAD, CERS2, TTYH3, EIF4G1, MMP14, ERF, SURF4, ADAM9, LMNA, YAP1, PTPRK, RAB11FIP5, ATN1, SYDE1, PVR, COL18A1, LRP1, AOX1, ACO1,
TNS3, PDGFRB, CRTAP, FSTL1, LRP5, AKT1, KANK2, FNDC3B, SORBS3, TAOK2, ANO6, PXDC1, TJP1, CLTC, SHC1, TBC1D9B, KIF1C, COL4A2, C8A, CDC42EP1, SMG5, TNS2, CHPF, MAOB, PTK7,
TPM4, SDF4, ARHGEF17, CRIM1, ARHGAP35, C4A, SNX9, TSPAN9, ADGRA2, SELENON, DOCK6, NOMO1, CALR, APP, TNS1, ADCY6, MPRIP, MRC2, CDC42BPB, HEG1, TRIO, ITIH1, SPTBN1, CNOT12, GPR107,
CAVIN1, NCOR2, PTPN11, ALDH4A1, MLEC, HSPG2, ANKRD52, PALM2AKAP2, TANC1, INF2, UBR4, KIRREL1, PXDN, LAMB2, H6PD, GALNT2, TJP2, PTPRM, EFEMP2, ATRN, MGAT4B, DAB2IP, C3, BOK, SH3PXD2A,
ATP2A2, C1S, NOP9, TEAD1, DAG1, MEGF8, SH3PXD2B, MYO1B, SPARC, EVC, CTNNA1, ZCCHC24, FAM168B, CLIC4, HDLBP, ITGB5, EPB41L2, RRBP1, MXRA8, MAP4, PLXND1, KDELR2, MAT1A, EPHX1, HUWE1,
ACTN1, C4B, HTRA1, DVL3, RAD23B, COL16A1, NAGLU, C1R, SLC39A14, NOMO2, SLC4A2, OSMR, SUPT6H, FKBP9, NFIC, LSS, LAMP1, A2M, TM9SF3, SEC61A1, CYFIP1, ATP2B4, SNX33, TMEM63B, CD81,
GLUD1, APLP2, SERPINH1, BCAR1, SASH1, LAMB1, SH3BP4, FZD4, F2, SLC12A4, KIF13A, DOCK1, ADIPOR2, PLOD1, PAH, SMTN, PARVA, ITGB1, GNG12, SLC39A7, ACTN4, MCAM, NDST1, SEC16B, GTF3C1

Gene list: Hemangioblastoma
